Organism: Caenorhabditis elegans
Source: WormBase anatomy annotations

Genes expressed here (3):
- hcp-3 (Histone H3-like centromeric protein hcp-3): uncertain, WBPaper00005281
- egl-18 (Putative transcription factor egl-18): WBPaper00004833
- elt-6 (Transcription factor elt-6): WBPaper00004833

Structure: ABarappaapp
embryonic cell
Identifier: WBbt:0005891
Parent terms: is a apoptotic cell; is a embryonic cell
